rauwolscine
Homo sapiens, Harmonizome dataset Guide to Pharmacology Chemical Ligands of Receptors

A methyl 17-hydroxy-20xi-yohimban-16-carboxylate that has formula C21H26N2O3. (Chemical Entities of Biological Interest Ontology, CHEBI_48562)

Link: http://www.guidetopharmacology.org/GRAC/LigandDisplayForward?ligandId=136
Set type: ligand (chemical)
Association: receptor-ligand (chemical) associations by expert curation
Measurement: association by literature curation

Genes (7):
ADRA2A, ADRA2B, ADRA2C, HTR1B, HTR1D, HTR1E, HTR2B
